ADP-ribosylarginine-[protein] hydrolase activity
Rattus norvegicus, Gene Ontology annotations

Catalysis of the reactions: H2O + N(omega)-(ADP-D-ribosyl)-L-arginyl-[protein] = ADP-D-ribose + L-arginyl-[protein], and H2O + N(omega)-(ADP-D-ribosyl)-L-arginine = ADP-D-ribose + L-arginine.

Identifier: GO:0003875
Synonyms: ADP-ribosylarginine hydrolase activity; ADPribosylarginine hydrolase activity
Parent terms: is a hydrolase activity, hydrolyzing N-glycosyl compounds; is a catalytic activity, acting on a protein
Aspect: molecular function
Evidence codes: IBA biological aspect of ancestor; IDA direct assay; IEA electronic annotation; IMP mutant phenotype; ISO sequence orthology; ISS sequence or structural similarity

Genes annotated directly (2):
- Adprh (ADP-ribosylarginine hydrolase): enables, IDA PMID:1375222; IMP PMID:1375222; IEA; ISS; 2 more
- Adprhl1 (ADP-ribosylhydrolase like 1): enables, IEA
